Gene expression regulation by hypoxia-inducible factor
Homo sapiens, Enrichr library BioPlanet 2019

Set type: genes taking part in a curated pathway
Resource: https://tripod.nih.gov/bioplanet/

Genes (9):
CA9 EPO VEGFA ARNT CREBBP EPAS1 HIF3A HIF1A EP300
